Organism: Homo sapiens
Source: Enrichr library Rummagene signatures
Set type: gene sets mined from supplementary tables of open-access papers
Resource: https://rummagene.com/

Labelled down (44):
KCNMA1 DLG1 PTGFR MTA1 LAMC1 DUSP1 ABCC1 COL5A2 TGFBR3 SMAD3 BMPR1A ICA1 PRDM2 PRKAR2B VLDLR MAP1B DAB2 INPP4B NFIB NEK7 FHL2 DDAH1 RBPMS VAV2 CDON
PTPRM NFKB1 PDGFRB TJP1 NR1D2 INSIG1 GCNT1 ATRN ADD3 SDC2 ERBB2 SFMBT1 MAP2K5 PDLIM5 CAP2 MGMT CDKN1B NRP1 SIPA1L1

Gene set: PMC5364060-NIHMS808256-supplement-supp table1.xlsx-LG1 Pathways Down - Genes-UV Response Down
Study: PMC5364060
